Set: TG(18:3(6Z,9Z,12Z)/22:5(4Z,7Z,10Z,13Z,16Z)/22:5(7Z,10Z,13Z,16Z,19Z))
Species: Homo sapiens
Database: Harmonizome dataset HMDB Metabolites of Enzymes
Link: http://www.hmdb.ca/metabolites/HMDB53164
Set type: metabolite
Association: protein-metabolite associations by manual literature curation
Measurement: association by literature curation

Genes (34):
LIPA PNPLA3 CEL MTTP LIPF CETP APOA4 P4HB CPT1A MOGAT2 LIPG APOA5 PLB1 MGLL CPT1B LIPC PNLIPRP2 MOGAT3 PNPLA4 CD36 DGAT1 APOC3 APOE CPT2 LPL
CES1 APOA1 PNLIPRP1 LIPE PNLIP MOGAT1 APOB DGAT2 SLC27A1
